Organism: Homo sapiens
Source: Harmonizome dataset CCLE Cell Line Gene Mutation Profiles
Set type: cell line
Association: gene-cell line associations by mutation of gene in cell line
Measurement: gene mutation by hybrid capture sequencing

Genes (76):
AAK1, ACACA, ADAM17, ADAM28, ADGRG4, AFF1, AKAP9, ALPK1, ALPK2, BCR, BMPR1A, C1QTNF12, CACNB2, CDK11B, CEP43, CLTCL1, COQ8A, DACH1, DYRK1A, EP300, EPHA3, EPHA6, EPHB6, FLI1, FMN2,
FN1, GLI3, GRIA3, GUCY2C, ILK, ITPR2, LETM2, MAF, MAML2, MAML3, MAP3K1, MAP3K4, MAPK14, MAST1, MYH10, MYLK, NCAM1, NEK3, NF1, NLK, NOTCH2, NPM1, NR1H2, NSD1, PAX3,
PCM1, PDE4DIP, PHKG2, PIK3C2G, PLK2, PPP3CA, PRAME, PRKD3, PTEN, RAD50, RECQL4, RIOK3, ROBO1, RPS6KB1, RPS6KC1, RPS6KL1, SACS, SMAD7, STK31, TEC, TMEM123, TNN, TRIM37, TTN, ULK1,
VEGFC

Set: U87MG
Human, Caucasian, brain, glioblastoma-astrocytoma cell line Morphology: epithelial-like; Species: human, Caucasian female 44 years old; Tissue: brain; Tumor: glioblastoma-astrocytoma. (BRENDA Tissue and Enzyme Source Ontology, BTO_0002036)
